# regulation of heart rate (GO:0002027)

Organism: Mus musculus
Source: miEAA, GO Annotations indirect mature

microRNAs (110):
mmu-let-7b-5p, mmu-miR-1187, mmu-miR-1192, mmu-miR-1198-5p, mmu-miR-124-3p, mmu-miR-136-5p, mmu-miR-148a-3p, mmu-miR-149-5p, mmu-miR-15a-5p, mmu-miR-16-5p, mmu-miR-17-5p, mmu-miR-181a-5p, mmu-miR-181b-5p, mmu-miR-181c-5p, mmu-miR-181d-5p, mmu-miR-185-5p, mmu-miR-188-5p, mmu-miR-1892, mmu-miR-190a-5p, mmu-miR-1933-3p, mmu-miR-1942, mmu-miR-1943-5p, mmu-miR-199a-5p, mmu-miR-19b-3p, mmu-miR-1a-3p,
mmu-miR-1b-5p, mmu-miR-20a-5p, mmu-miR-210-3p, mmu-miR-2136, mmu-miR-216a-5p, mmu-miR-218-5p, mmu-miR-223-3p, mmu-miR-24-3p, mmu-miR-26a-5p, mmu-miR-297b-3p, mmu-miR-301b-3p, mmu-miR-3065-5p, mmu-miR-3071-5p, mmu-miR-3074-2-3p, mmu-miR-30a-5p, mmu-miR-30c-5p, mmu-miR-31-5p, mmu-miR-324-3p, mmu-miR-329-3p, mmu-miR-340-5p, mmu-miR-342-3p, mmu-miR-344d-3p, mmu-miR-344e-3p, mmu-miR-3470a, mmu-miR-3473a,
mmu-miR-34b-5p, mmu-miR-362-3p, mmu-miR-362-5p, mmu-miR-369-3p, mmu-miR-374b-5p, mmu-miR-377-3p, mmu-miR-410-3p, mmu-miR-425-5p, mmu-miR-431-5p, mmu-miR-466a-3p, mmu-miR-466a-5p, mmu-miR-466b-3p, mmu-miR-466c-3p, mmu-miR-466d-3p, mmu-miR-466d-5p, mmu-miR-466e-3p, mmu-miR-466e-5p, mmu-miR-466f, mmu-miR-466f-3p, mmu-miR-466h-5p, mmu-miR-466i-3p, mmu-miR-466i-5p, mmu-miR-466j, mmu-miR-466k, mmu-miR-466l-5p,
mmu-miR-466m-3p, mmu-miR-466m-5p, mmu-miR-466n-3p, mmu-miR-466n-5p, mmu-miR-466o-3p, mmu-miR-466p-3p, mmu-miR-466p-5p, mmu-miR-467f, mmu-miR-467g, mmu-miR-471-5p, mmu-miR-495-3p, mmu-miR-5104, mmu-miR-511-3p, mmu-miR-5119, mmu-miR-5120, mmu-miR-541-5p, mmu-miR-669a-5p, mmu-miR-669e-5p, mmu-miR-669f-3p, mmu-miR-669f-5p, mmu-miR-669l-5p, mmu-miR-669m-3p, mmu-miR-669m-5p, mmu-miR-669p-5p, mmu-miR-677-5p,
mmu-miR-703, mmu-miR-706, mmu-miR-741-3p, mmu-miR-758-3p, mmu-miR-764-5p, mmu-miR-7b-5p, mmu-miR-882, mmu-miR-883b-5p, mmu-miR-9-5p, mmu-miR-92a-3p
